Gene set: GOBP_DRINKING_BEHAVIOR
Species: Mus musculus
Database: MSigDB 2026.2.Mm, GO biological process
Description: drinking behavior
Exact source: GO:0042756

Members (26):
Ace2, Agt, Agtr1a, Agtr1b, Apln, Ar, Cartpt, Cyp11b2, Drd2, En1, Gal, Hcrt, Hrh3, Htr1b, Mmp17, Npy, Oxt, Penk, Pmch, Pnoc, Ren1, Slc24a4, Tacr1, Tacr3, Tmem63b,
Ucn
